Organism: Bos taurus
Source: Gene Ontology annotations
Aspect: molecular function
Evidence codes: IEA electronic annotation

Genes annotated directly: enables, IEA (10):
- A0ABI0NQN4
- A0ABI0NR23
- A0ABI0NTA4
- A0ABI0P1G1
- A0ABI0P1R5
- ADGB (androglobin)
- BABAM2 (BRISC and BRCA1 A complex member 2)
- LYRM1 (LYR motif containing 1)
- POLQ
- TERT (telomerase reverse transcriptase)

Further genes annotated to more specific terms (3):
PTGES3, TERF2, TEP1

GO term: RNA-directed DNA polymerase activity
Catalysis of the reaction: a 2'-deoxyribonucleoside 5'-triphosphate + DNA(n) = diphosphate + DNA(n+1); RNA-template-directed extension of the 3'-end of a DNA strand by one deoxynucleotide at a time.
Identifier: GO:0003964
Parent terms: is a DNA polymerase activity
Child terms with annotated genes: telomerase activity (4)
